# Macrophage, Thymus

Organism: Homo sapiens
Source: CellMarker 2.0
Tissue: Thymus
Condition: normal

Marker genes (3):
- CD14 (CD14 molecule): experiment (PMID 32849574)
- FCGR3A (Fc gamma receptor IIIa): reported as CD16; experiment (PMID 32849574)
- HLA-DR: experiment (PMID 32849574)

Cell Ontology: CL:0000235
Papers: Conventional and Computational Flow Cytometry Analyses Reveal Sustained Human Intrathymic T Cell Development From Birth Until Puberty. Frontiers in immunology 2020 (PMID 32849574)
